Gene list: ZSCAN4 human tf ARCHS4 coexpression
Species: Homo sapiens
Database: Enrichr library ARCHS4 TFs Coexp
Set type: genes whose expression correlates most with the named gene across public RNA-seq samples
Resource: http://amp.pharm.mssm.edu/archs4

Genes (299):
ABCC6P1, ABCF2, AC004386.4, AC004813.1, AC005682.6, AC008810.1, AC009022.1, AC009060.1, AC017081.1, AC017081.3, AC026248.1, AC073333.1, AC078899.3, AC109486.1, AC133551.1, AC136612.1, AC226119.4, ACTL8, AF111168.1, AKAP8, AL022067.1, AL135745.1, AL136097.1, ALG1L15P, ALPG,
AMD1, ARGFX, ARL4D, ATG14, ATG5, ATP1B3P1, ATP5PBP7, AURKC, B3GNT7, BECN2, BIK, BRDT, BTN1A1, BZW1P2, C12orf43, C1DP2, CCDC148, CCDC178, CCNA1, CCNB1, CCNE1, CDR2, CENPA, CEP85L, CFAP58,
CLP1, COX4I2, CPEB1, CSAG4, CTB-25J19.1, CUL2, CXorf49, CXorf49B, DBR1, DCLRE1B, DCP1A, DDI2, DLEU7, DMRTB1, DNAJC15, DPPA2, DPPA3, DPPA3P2, DPPA5, DPRX, DUSP12, DUXA, DUXB, EID3, EIF1AD,
EIF4A3, EIF4E1B, EIF5, ELOBP2, EOLA2, ESS2, EXOSC3, FAM151A, FAM162B, FAM53C, FAM90A17, FBXL12, FBXO5, FKBP6, FMR1NB, FOXR1, FRAT2, GATA6, GDF9, GFOD1, GINS3, GIP, GPATCH3, GPATCH4, GTF2F2,
H1-8, HDGFL1, HHLA2, HM190170.1, HNRNPCL1, HNRNPCL2, HNRNPCL3, HNRNPCL4, HSF2BP, HYLS1, IL17B, KHDC1, KHDC1L, KHDC1P1, KHDC3L, KLF17, KLHL11, LARP1B, LEUTX, LHB, LYPD4, MAGEA12, MAGEA2, MAGEA6, MAGEB3,
MAJIN, MAPRE1, MBD3L2, MBD3L3, MED26, MED6, MEIKIN, METTL21A, MFAP1, MFSD2A, MKRN4P, MSRA, MT-ND1, MTCO1P42, NAA11, NAALADL2, NANOGNB, NGDN, NOC2LP2, NOL9, NPM2, NRBF2, NUBPL, NUFIP1, OOEP,
OOSP2, OR2W6P, OR51B5, OR8G3, OR8G5, OVOL2, PABPN1L, PDCL3, PHAX, PKD1L3, POLE3, POLR1G, POTEM, PRAMEF1, PRAMEF11, PRAMEF12, PRAMEF14, PRAMEF15, PRAMEF17, PRAMEF18, PRAMEF19, PRAMEF20, PRAMEF22, PRAMEF25, PRAMEF26,
PRAMEF27, PRAMEF4, PRAMEF5, PRAMEF6, PRAMEF8, PRAMEF9, PRPF38A, PRSS58, PTGR3, RBMY1A1, RFPL1, RFPL2, RFPL4A, RFPL4AL1, RFPL4B, RHEBL1, RHOXF2B, RNF113A, RNF125, RP11-1137G4.4, RP11-1217F2.22, RP11-154D6.2, RP11-20I20.1, RP11-24B13.2, RP11-257K9.8,
RP11-265D19.6, RP11-341D18.2, RP11-347H15.5, RP11-402P6.12, RP11-402P6.15, RP11-409C19.2, RP11-432M8.17, RP11-544M22.13, RP11-561N12.2, RP11-88I21.1, RP3-454G6.2, RP5-928E24.4, RPF1, RPS13, RPSAP3, RRM2, RSPH10B, SAP18, SERTAD1, SERTAD3, SIAH1, SLC35E4, SLC6A5, SNAI1, SNAI1P1,
SNAPC2, SNUPN, SOX15, SPATA2, SPMAP2, SPMIP9, SSX1, SSX2, SSX2B, SSX4, SSX4B, SSX6P, TAFA3, TAS1R1, TBPL1, TCF24, TENT4B, TEX13D, TEX19, TGS1, TIMM8A, TMEM92, TOPAZ1, TOPORS, TOR1B,
TPRX1, TPRX2, TPTE, TRIM43, TRIM43B, TRIM49D1, TRIM51BP, TRIM53AP, TRIM60, TRIM61, TRIM75, TSPYL6, UBE2C, UBXN8, ULK2, UQCC4, USP7, UTP3, VCX3A, VN2R19P, WDR45, YPEL2, YRDC, YY1, ZAR1,
ZIM3, ZNF280A, ZNF296, ZNF333, ZNF394, ZNF479, ZNF534, ZNF581, ZNF597, ZNF668, ZNF679, ZNF689, ZNF705A, ZNF705D, ZNF705G, ZNF707, ZNF716, ZNF723, ZNF728, ZNF735, ZNF830, ZP4, ZSCAN5B, ZSCAN5C
